PMC7730811-13148 2020 983 MOESM1 ESM.xlsx-Table S13A HNF1A Targets Genes-Unnamed 1 HNF1A
Homo sapiens, Enrichr library Rummagene transcription factors

Study: PMC7730811
Set type: gene sets mined from supplementary tables of open-access papers
Resource: https://rummagene.com/

Genes (21):
SGK2 RNF186 ADH1A CPQ HNF4A NR5A2 HGD A1CF PLA1A CYP4V2 MTMR11 FCAMR ADCY10 ADH1C UQCRC2 C1S TARS1 CLIC5 INSR PRLR ADH1B
